Organism: Sus scrofa
Source: Gene Ontology annotations
Aspect: biological process
Evidence codes: IEA electronic annotation

Genes annotated directly (1):
- TRAF2 (TNF receptor associated factor 2): involved in, IEA

Further genes annotated to more specific terms (85):
- CALHM6 (calcium homeostasis modulator family member 6)
- CCR2 (C-C motif chemokine receptor 2)
- CD22 (CD22 molecule)
- CD226 (CD226 molecule)
- CD244 (CD244 molecule)
- CD74 (CD74 molecule)
- CD81 (CD81 molecule)
- CLCF1 (cardiotrophin like cytokine factor 1)
- CLEC7A (C-type lectin domain containing 7A)
- CLNK (cytokine dependent hematopoietic cell linker)
- DDX21 (DExD-box helicase 21)
- DENND1B (DENN domain containing 1B)
- EPHB2 (EPH receptor B2)
- F2RL1 (F2R like trypsin receptor 1)
- FOXP3 (forkhead box P3)
- GALNT2 (polypeptide N-acetylgalactosaminyltransferase 2)
- GPI (glucose-6-phosphate isomerase)
- HFE (homeostatic iron regulator)
- HMCES (5-hydroxymethylcytosine binding, ES cell specific)
- IFNB1 (interferon beta 1)
- IL10 (interleukin 10)
- IL13 (interleukin 13)
- IL17F (interleukin 17F)
- IL18 (interleukin 18)
- IL18R1 (interleukin 18 receptor 1)
- IL1B (interleukin 1 beta)
- IL1R1 (interleukin 1 receptor type 1)
- IL21 (interleukin 21)
- IL4 (interleukin 4)
- IL5 (interleukin 5)
- IL6 (interleukin 6)
- INAVA (innate immunity activator)
- IRF5 (interferon regulatory factor 5)
- KIT (KIT proto-oncogene, receptor tyrosine kinase)
- KMT5C (lysine methyltransferase 5C)
- LACC1 (laccase domain containing 1)
- LAPTM5 (lysosomal protein transmembrane 5)
- LOC100158069 (Fc receptor-like protein 3)
- MAD2L2 (mitotic arrest deficient 2 like 2)
- MALT1 (MALT1 paracaspase)
- MIF (macrophage migration inhibitory factor)
- MSH2 (mutS homolog 2)
- MZB1 (marginal zone B and B1 cell specific protein)
- PARP3 (poly(ADP-ribose) polymerase family member 3)
- PAXIP1 (PAX interacting protein 1)
- PHB1 (prohibitin 1)
- PLCG2 (phospholipase C gamma 2)
- PMS2 (PMS1 homolog 2, mismatch repair system component)
- PTPN22 (protein tyrosine phosphatase non-receptor type 22)
- PTPRC (protein tyrosine phosphatase receptor type C)
- RBP4 (retinol binding protein 4)
- RIF1 (replication timing regulatory factor 1)
- RIGI (RNA sensor RIG-I)
- RSAD2 (radical S-adenosyl methionine domain containing 2)
- SASH3 (SAM and SH3 domain containing 3)
- SCIMP (SLP adaptor and CSK interacting membrane protein)
- SECTM1 (secreted and transmembrane 1)
- SEMA7A (semaphorin 7A)
- SHLD1 (shieldin complex subunit 1)
- SHLD2 (shieldin complex subunit 2)
- SHLD3 (shieldin complex subunit 3)
- SLAMF1 (signaling lymphocytic activation molecule family member 1)
- SLC15A4 (solute carrier family 15 member 4)
- SMAD7 (SMAD family member 7)
- SPHK2 (sphingosine kinase 2)
- SPINK5 (serine peptidase inhibitor Kazal type 5)
- STX4 (syntaxin 4)
- SUPT6H (SPT6 homolog, histone chaperone and transcription elongation factor)
- TBX21 (T-box transcription factor 21)
- TFRC (transferrin receptor)
- TGFB1 (transforming growth factor beta 1)
- TGFB2 (transforming growth factor beta 2)
- TGFB3 (transforming growth factor beta 3)
- TLR9 (toll like receptor 9)
- TMBIM6 (transmembrane BAX inhibitor motif containing 6)
- TNF (tumor necrosis factor)
- TNFRSF1B (TNF receptor superfamily member 1B)
- TNFSF13 (TNF superfamily member 13)
- TP53BP1 (tumor protein p53 binding protein 1)
- TRAF6 (TNF receptor associated factor 6)
- TRIM6 (tripartite motif containing 6)
- TRPM4 (transient receptor potential cation channel subfamily M member 4)
- WNT5A (Wnt family member 5A)
- XBP1 (X-box binding protein 1)
- XCL1 (chemokine (C motif) ligand 1)

GO term: regulation of production of molecular mediator of immune response
Any process that modulates the frequency, rate, or extent of the production of molecular mediator of immune response.
Identifier: GO:0002700
Parent terms: is a regulation of immune effector process; is a regulation of gene expression
Regulates: regulates production of molecular mediator of immune response
Child terms with annotated genes: regulation of immunoglobulin production (37); negative regulation of production of molecular mediator of immune response (16); positive regulation of production of molecular mediator of immune response (67); regulation of cytokine production involved in immune response (47); regulation of antimicrobial peptide production (2); regulation of granzyme B production (2)
